GPBAR1 (Homo sapiens): relations recorded in curated interaction databases

GPBAR1 interacts with ACVR1B (BioGRID) [PMID 33961781]; AGPAT2 (BioGRID) [PMID 33961781]; AGPAT5 (BioGRID) [PMID 33961781]; ATP13A1 (BioGRID) [PMID 33961781]; ATP1A3 (BioGRID) [PMID 33961781]; BRD2 (BioGRID) [PMID 31753913]; CELSR2 (BioGRID) [PMID 33961781]; CMTM6 (BioGRID) [PMID 33961781]; CYP2S1 (BioGRID) [PMID 33961781]; DAD1 (BioGRID) [PMID 33961781]; ECSIT (BioGRID) [PMID 33961781]; GGCX (BioGRID) [PMID 33961781]; HSPA9 (IntAct) [PMID 31978385]; LPGAT1 (BioGRID) [PMID 33961781]; NDUFAF1 (BioGRID) [PMID 33961781]; RAB29 (BioGRID) [PMID 33961781]; RARS2 (BioGRID) [PMID 33961781]; RFT1 (BioGRID) [PMID 33961781]; SCAMP3 (BioGRID) [PMID 33961781]; SEC63 (BioGRID) [PMID 33961781]; SFXN3 (BioGRID) [PMID 33961781]; SGPL1 (BioGRID) [PMID 33961781]; SLC25A40 (BioGRID) [PMID 33961781]; SLC33A1 (BioGRID) [PMID 33961781]; STX17 (BioGRID) [PMID 33961781].
GPBAR1 interacts with SYNJ2BP (BioGRID) [PMID 33961781]; TM9SF4 (BioGRID) [PMID 33961781]; TMEM87A (BioGRID) [PMID 33961781].